cytosolic transport
Xenopus laevis, Gene Ontology annotations

The directed movement of substances or organelles within the cytosol.

Identifier: GO:0016482
Parent terms: is a intracellular transport
Child terms with annotated genes: Golgi to endosome transport (7); retrograde transport, endosome to Golgi (18)
Aspect: biological process
Evidence codes: IEA electronic annotation

Genes annotated directly (2):
- vps53.L (VPS53 GARP complex subunit L homeolog): acts upstream of or within, IEA
- vps53.S (VPS53 GARP complex subunit S homeolog): acts upstream of or within, IEA

Further genes annotated to more specific terms (23):
- ap1ar.L (adaptor related protein complex 1 associated regulatory protein L homeolog)
- ap1ar.S (adaptor related protein complex 1 associated regulatory protein S homeolog)
- bltp3b.L (bridge-like lipid transfer protein family member 3B L homeolog)
- dop1a.L (DOP1 leucine zipper like protein A L homeolog)
- dop1a.S (DOP1 leucine zipper like protein A S homeolog)
- dop1b.S (DOP1 leucine zipper like protein B S homeolog)
- golt1b.S (golgi transport 1B S homeolog)
- klhl20.L (kelch like family member 20 L homeolog)
- pheta1.L (PH domain containing endocytic trafficking adaptor 1 L homeolog)
- pheta2.L (PH domain containing endocytic trafficking adaptor 2 L homeolog)
- pheta2.S (PH domain containing endocytic trafficking adaptor 2 S homeolog)
- rab14.S (RAB14, member RAS oncogene family S homeolog)
- snx8.L (sorting nexin 8 L homeolog)
- tbc1d23.L (TBC1 domain family member 23 L homeolog)
- tbc1d23.S (TBC1 domain family member 23 S homeolog)
- vps29.S (VPS29 retromer complex component S homeolog)
- vps35.L (VPS35 retromer complex component L homeolog)
- vps35.S (VPS35 retromer complex component S homeolog)
- vps50.L (VPS50 EARP/GARPII complex subunit L homeolog)
- vps51.L (VPS51 GARP complex subunit L homeolog)
- vps54.L (VPS54 GARP complex subunit L homeolog)
- washc1.L (WASH complex subunit 1 L homeolog)
- XB5957062.L (provisional ortholog of pleckstrin homology domain containing A3 L homeolog)
